# NAA50

Organism: Homo sapiens
Source: Enrichr library BioPlex 2017
Set type: proteins that physically interact with the named protein or belong to its complex
Resource: http://bioplex.hms.harvard.edu/

Genes (10):
ARL6IP6, CYP1A1, FGB, MBD5, MOK, NAA15, RNF26, SERPINB5, SNRNP27, TSGA10IP
